Organism: Homo sapiens
Source: miEAA, NPInter mature

microRNAs (11):
- hsa-miR-1205
- hsa-miR-125a-3p
- hsa-miR-1261
- hsa-miR-1266-5p
- hsa-miR-3125
- hsa-miR-3129-5p
- hsa-miR-3134
- hsa-miR-365a-3p
- hsa-miR-552-3p
- hsa-miR-558
- hsa-miR-576-3p

microRNA set: CYP2C9
